NUFIP1
Homo sapiens, Enrichr library huMAP

Set type: proteins that physically interact with the named protein or belong to its complex
Resource: http://proteincomplexes.org/

Genes (11):
HPCA, SNCB, SNAP25, NCALD, GRIA2, PDE2A, NDRG4, ZNHIT3, HPCAL4, TRIM2, CADM2
